Organism: Arabidopsis thaliana
Source: Gene Ontology annotations
Aspect: molecular function
Evidence codes: IBA biological aspect of ancestor; IDA direct assay

Genes annotated directly (7):
- CYP86A7 (cytochrome P450, family 86, subfamily A, polypeptide 7): enables, IDA PMID:15709153; IBA
- CYP86A2 (cytochrome P450, family 86, subfamily A, polypeptide 2): enables, IDA PMID:15709153; IBA
- CYP86A4 (cytochrome P450, family 86, subfamily A, polypeptide 4): enables, IDA PMID:15709153; IBA
- CYP86A8 (cytochrome P450, family 86, subfamily A, polypeptide 8): enables, IDA PMID:11493698; IDA PMID:15709153; IBA
- CYP94C1 (cytochrome P450, family 94, subfamily C, polypeptide 1): enables, IDA PMID:17868380; IBA
- CYP86A1 (cytochrome P450, family 86, subfamily A, polypeptide 1): enables, IDA PMID:15709153; IBA
- CYP704B1 (cytochrome P450, family 704, subfamily B, polypeptide 1): enables, IDA PMID:19700560; IBA

Genes annotated directly: enables, IBA (23):
- CYP704A2 (cytochrome P450, family 704, subfamily A, polypeptide 2)
- CYP96A15 (cytochrome P450, family 96, subfamily A, polypeptide 15)
- CYP86C1 (cytochrome P450, family 86, subfamily C, polypeptide 1)
- CYP96A8 (cytochrome P450, family 96, subfamily A, polypeptide 8)
- CYP96A13 (cytochrome P450, family 96, subfamily A, polypeptide 13)
- CYP86C4 (cytochrome P450, family 86, subfamily C, polypeptide 4)
- AT5G08250 (Cytochrome P450 superfamily protein)
- CYP86B1 (cytochrome P450, family 86, subfamily B, polypeptide 1)
- CYP94B1 (cytochrome P450, family 94, subfamily B, polypeptide 1)
- CYP96A10 (cytochrome P450, family 96, subfamily A, polypeptide 10)
- CYP94D1 (cytochrome P450, family 94, subfamily D, polypeptide 1)
- CYP96A1 (cytochrome P450, family 96, subfamily A, polypeptide 1)
- CYP704A1 (cytochrome P450, family 704, subfamily A, polypeptide 1)
- CYP96A3 (cytochrome P450, family 96, subfamily A, polypeptide 3)
- CYP94D2 (cytochrome P450, family 94, subfamily D, polypeptide 2)
- CYP96A11 (cytochrome P450, family 96, subfamily A, polypeptide 11)
- CYP94B3 (cytochrome P450, family 94, subfamily B, polypeptide 3)
- CYP96A12 (cytochrome P450, family 96, subfamily A, polypeptide 12)
- CYP86C2 (cytochrome P450, family 86, subfamily C, polypeptide 2)
- CYP96A2 (cytochrome P450, family 96, subfamily A, polypeptide 2)
- CYP96A5 (cytochrome P450, family 96, subfamily A, polypeptide 5)
- CYP96A4 (cytochrome P450, family 96, subfamily A, polypeptide 4)
- CYP94B2 (cytochrome P450, family 94, subfamily B, polypeptide 2)

GO term: alkane 1-monooxygenase activity
Catalysis of the reaction: octane + reduced rubredoxin + O2 = 1-octanol + oxidized rubredoxin + H2O.
Identifier: GO:0018685
Synonyms: alkane 1-hydroxylase activity
Parent terms: is a oxidoreductase activity, acting on paired donors, with incorporation or reduction of molecular oxygen, reduced iron-sulfur protein as one donor, and incorporation of one atom of oxygen
